# ZKSCAN5 (zinc finger with KRAB and SCAN domains 5)

Organism: Homo sapiens
Source: ChEA3 tissue library, endocrine glands
Content: genes co-expressed with the factor in samples of this tissue

Co-expressed genes (300):
SAMTOR POLR2J3 SUPV3L1 ZFPM2 FRRS1 ETF1P2 TOP3A RHEB DBF4 TMC2 APC GARRE1 CES3 PPM1AP1 ZNF443 FOXN2 PAGE2 CSAG1 B4GALT3 APBA3 FGF5 WNT16 CDC34 RP5-1063M23.3 CTD-2561J22.2
ZNF669 MTSS2 RHPN2 SCML1 PPM1D NEK10 AC004980.10 RRAGD OSTM1 SS18L1 ZNF844 TTI2 MAGEC2 ERI1 ZNF233 ATAD5 MYH4 CGA SOCS4 ST20 NCBP3 LRRC37A5P PIAS4 PPP2R2A GPNMB
GUCY2F MAGEA5P CSAG4 IFRD1 TOX4 THAP12P3 AC004980.7 RP11-613M10.8 ZFYVE1 RIOK3 ZNF615 WDR49 AC107983.4 RP5-864K19.6 NFKBIB GLA SAR1A ZNF841 MIA FERMT2 C2orf66 PIH1D2 MAGEA2 MYCBP LAMP2
WDR76 CATSPERH DPY19L1P1 HDGFL1 MED9 ZNF680P1 CTC-429C10.7 CTD-2410N18.5 RP11-1012A1.7 MTAPP1 YWHAG GINS3 MAGEA12 RP11-14I17.1 MTND4P32 TFPT FBXL18 ZNF887P MTND5P26 KLHL15 RP11-753G20.2 OR2W2P SBNO1 ODC1 SOCS5P4
MTPN NEU3 AKAP17BP CTD-2192J16.17 TAF9 ZFYVE26 MCM7 OR9A3P ZBTB11 EFCAB3 RPL7AP65 RAB8B CTD-2114J12.1 VCX3A RPL10AP1 OR2W6P TXNL4B PEX13 RP11-1070B7.2 TMEM135 HIF1A FRAT2 RLF ERCC1 ONECUT2
NCR3LG1 PAXBP1 INSYN2A ADCY10 HMGN2P7 RP11-577N1.2 TAS2R3 KYAT1 AC063976.7 NR1H4 NUFIP2 BAZ1B SHOX2 KLHDC10 RP5-972B16.2 RP11-142L4.3 ZNF100 LRRC66 NUP58 RP11-748H22.1 LARP4 FGF4 AC023491.2 DBF4B CFHR3
STRIP2 CTB-16J4.1 RP4-814D15.1 ZNF878 MAGEA3 ZNF35 AC138744.2 HMGN2P17 LY96 RP3-477O4.5 RASAL2 AP000936.1 NEU1 TYW1B SIAH1 ADIPOR1 RP3-406C18.2 MAGEA2B RP11-444E17.6 SGPP1 FCF1 VAPA FTH1P2 SPATA31F1 RP11-959I15.1
CTD-2619J13.1 LCORL PUM1 YES1 SRPK2 PMCHL2 RP11-330M2.4 STYX TMEM38B ZMYM5 OVOL3 CD70 SLC6A8 LBP CTD-2576F9.1 AC079325.5 LRRC3B TET1P1 ZNF543 HMGB1P14 MARK2P17 ARHGAP5 VGF GPR3 ZNF846
RP11-1070B7.3 CD300C MORC4 ZC3HC1 GOT1 AC073091.2 ISL2 RP11-156P1.2 RBM24 PRLHR AL022344.2 SDCBP AC145141.1 PA2G4P2 RP1-278E11.3 MKLN1 RALGAPA1P1 AC009541.1 ZNF473 PPP1R15A ZNF625-ZNF20 RP11-1149M3.2 LSMEM1 ZNF730 HEPACAM2
HBZ RLIM COX6A1P2 TFRC RBL1 RIMBP3C SSMEM1 ZNF136 ULBP3 L2HGDH RP1-142F18.2 OR2B2 XKR6 ARL5B ZNF433 ZNF367 AKAP9 PCSK1 ZNF441 LINGO3 PCDH10 ZNF714 AC068137.13 OR9A1P SEC61A2
AC011933.2 TRPC4 TRIM9 PSEN1 HBS1L RP13-228J13.8 CWC25 SPATA31F2P FAF1 MAGEA1 TMEM38A CTD-2540L5.9 LRRN4CL LIN54 RCOR1 ABCE1 TMEM236 RP11-30H9.1 CYP3A4 GART HRK RP11-220D10.1 YTHDF2 LDLRAD3 KRTAP9-6
LRIF1 RP11-1E1.2 ZGRF1 SNX29P2 IL23R VCX3B PRR35 RP11-272L13.4 SLC5A10 NUP155 PRPF38A HASPIN PAGE5 RNGTT ZNF800 OTOGL CCNT1 POLR3D AMD1 ZSCAN20 CEP97 TAFA5 GPC5 ADAM20 RPL21P121
